microRNA set: DESI2
Species: Homo sapiens
Database: miEAA, miRTarBase mature

microRNAs (1):
hsa-miR-497-5p
